GO term: positive regulation of amyloid precursor protein biosynthetic process
Species: Gallus gallus
Database: Gene Ontology annotations
Description: Any process that activates or increases the frequency, rate or extent of the chemical reactions and pathways resulting in the formation of amyloid precursor protein (APP), the precursor of amyloid-beta.
Identifier: GO:0042986
Synonyms: positive regulation of amyloid precursor protein anabolism; positive regulation of amyloid precursor protein biosynthesis; positive regulation of amyloid precursor protein formation; positive regulation of amyloid precursor protein synthesis; positive regulation of APP biosynthesis; positive regulation of APP biosynthetic process
Parent terms: is a positive regulation of glycoprotein biosynthetic process; is a regulation of amyloid precursor protein biosynthetic process
Regulates: positively regulates amyloid precursor protein biosynthetic process
Aspect: biological process
Evidence codes: IEA electronic annotation

Genes annotated directly (2):
- ABCA2 (ATP binding cassette subfamily A member 2): involved in, IEA
- RECK (reversion inducing cysteine rich protein with kazal motifs): involved in, IEA
